# AGAGGUU

Organism: Homo sapiens
Source: miEAA, miRBase Seed family mature

microRNAs (1):
- hsa-miR-12127
